Organism: Homo sapiens
Source: ChEA3 tissue library, brain
Content: genes co-expressed with the factor in samples of this tissue

Co-expressed genes (300):
MBNL2, MAP3K5, SCN2A, KCNMA1, ARFGEF3, DNM3, GLS, SORL1, TACC1, MYO5A, PDE4DIP, ITPR1, CLIP4, NALCN, STXBP5, PSD3, SPTBN1, REPS2, AKAP11, CADM2, PREPL, CACNB4, ARHGEF12, JADE2, DOCK9,
PEX5L, GABRB2, SLC4A10, NR3C2, ADAM22, VPS13D, LONRF2, DLG2, GRIA2, CNTN1, FRMPD4, TMOD2, RAPGEF5, STXBP5L, ARHGAP26, SLC24A2, GPRASP1, RGS7BP, NEGR1, KCNA2, SMARCA2, TTLL7, NRXN1, SLC7A14, EFR3A,
SGIP1, FRRS1L, ARHGAP20, HIVEP2, DNAJC6, SECISBP2L, NR1D2, NCOA7, NCEH1, UNC80, SYNE1, ATXN1, GRM5, PRKACB, SV2B, KCNH1, DOCK3, EPS15, ZNF365, OPTN, RIMS1, IL6ST, KCNQ5, PRUNE2, GABRA1,
KLF9, HCN1, UBR3, PRNP, PTPN11, ATP8A1, ERICH3, RYR2, SCN8A, ANK3, RTN4, ANK2, SERINC1, ST8SIA3, NR3C1, PLCB1, GRIN2A, GABRA2, ACSL6, MYCBP2, IPCEF1, SPARCL1, UNC13C, ARHGAP21, UHMK1,
GABRG2, KRT222, ATP2B2, HLF, CLASP2, AK5, DST, MTURN, BTBD1, SCN1A, CNKSR2, LMBRD2, KIF5C, NAP1L2, GABRG1, DLGAP1, ARAP2, HERC1, CPEB3, PDZD2, CALM1, ATP2B1, LRRK2, TNR, OPCML,
CREG2, MAPK1, SORBS1, GPR158, MICAL2, ATP9A, SAMD12, LMO7, PDE1C, CHIC1, PJA2, NEBL, MYRIP, PURA, KCTD16, GABRA4, PRKAR1A, TRIM2, OGFRL1, SYT1, PCDH9, PRKCE, MRTFB, SPTAN1, SYNJ2,
LRP1B, SLC1A1, PLPPR4, NAPB, CPEB4, LANCL1, MICU3, FRY, SYT11, OXR1, LSAMP, LDLRAD4, PCLO, TRHDE, SPOCK3, ADGRB3, NECAB1, KCNA1, KCNB1, PDP1, GRAMD1B, RAB27B, BTBD8, MBNL1, PALM2AKAP2,
CLVS2, SERINC3, FMN1, CDKL5, RGS7, GUCY1A2, MEF2C, NTRK3, AJAP1, RORA, WDFY3, CHL1, PPP3R1, NIPAL3, PPP3CA, MAP1A, PRKCB, GAS7, PPM1A, UNC13A, NCKAP1, ABHD2, ATP6V1A, LYST, KCNS2,
PIK3R1, LNPEP, VPS13C, DGKG, CNTNAP4, ARHGEF9, GRIA3, DGKI, SLC8A1, PTPRT, ZNF483, GRIK2, GUCY1B1, DIRAS2, PLCL1, KCNC2, PPFIA2, FAM169A, INPP4A, GDA, NSF, MFSD6, BLTP1, FUT9, DYNC1H1,
MPRIP, SYT16, CYLD, TLCD4, DTNA, PPIP5K1, ATP8A2, HPCAL4, HECW2, DOCK4, HSPA12A, IGIP, PPP1R16B, PTPRB, ZNF25, ATP2B3, KIAA0513, VSNL1, SNAP91, ARFGEF2, DCLK1, EDIL3, RAPGEF4, SH3GL3, CPEB2,
CLCN4, PI4KA, FBXW7, CACNA1E, ZDHHC23, JAKMIP1, TRIM23, SNAP25, CAMK4, CALN1, LRRC7, STEAP2, CHN1, MACF1, SYN2, DCAF6, FAM135B, WI2-1896O14.1, MAP7, BEND6, CPE, FMNL2, RBFOX1, BMPR2, PEG3,
YPEL2, GPR179, COBL, RGS4, KIAA1549L, RNF11, CAMSAP2, SHC3, DLG1, ANKS1B, IDS, YWHAG, NPTN, ATP2A2, DNAJB14, KALRN, ANKH, SGTB, GRM1, RAP1GAP2, ST8SIA5, C11orf87, RAPGEF2, PPM1H, KIAA0319

Transcription factor: ZBTB38 (zinc finger and BTB domain containing 38)
